Organism: Homo sapiens
Source: Orphanet rare diseases and associated genes

Associated genes (1):
- MYH2 (myosin heavy chain 2): disease-causing germline mutation(s) (loss of function), PMID:23388406

Disease: Childhood-onset autosomal recessive myopathy with external ophthalmoplegia
A rare, genetic, non-dystrophic myopathy disease characterized by childhood-onset severe external ophthalmoplegia, typically without ptosis, associated with mild, very slowly progressive muscular weakness and atrophy, involving the facial, neck flexor and limb (upper > lower, proximal > distal) muscles. Muscle biopsy shows type 1 fiber uniformity, absent, or abnormally small, type 2A fibers, increased variability of fiber size, internalized nuclei and/or fatty infiltration.
Identifier: ORPHA:363677
Parent terms: is a Inclusion myopathy; is a Rare genetic neuromuscular disorder with ocular motility/alignment anomaly; is a Rare neuromuscular disorder with ocular motility/alignment anomaly
